Disease: Peyronie's disease
Species: Drosophila melanogaster
Database: Alliance of Genome Resources disease annotations
Description: A condition characterized by hardening of the PENIS due to the formation of fibrous plaques on the dorsolateral aspect of the PENIS, usually involving the membrane (tunica albuginea) surrounding the erectile tissue (corpus cavernosum penis). This may eventually cause a painful deformity of the shaft or constriction of the urethra, or both.
Identifier: DOID:8616
Synonyms: fibrous cavernitides; fibrous cavernitis; induratio penis plastica; Penile Fibromatosis; penile induration; Peyronie's fibromatosis
Parent terms: is a penile disease; is a connective tissue disease
Evidence codes: IEA electronic annotation

Associated genes (1):
- HDAC1 (Histone deacetylase 1): implicated via orthology, IEA based on Hdac2 (Rno)
